Organism: Homo sapiens
Source: miEAA, NPInter mature

microRNAs (7):
hsa-miR-155-3p, hsa-miR-184, hsa-miR-374a-3p, hsa-miR-374b-3p, hsa-miR-376a-3p, hsa-miR-376b-3p, hsa-miR-410-3p

microRNA set: GTF2H3
